anatomical structure homeostasis (GO:0060249)
Saccharomyces cerevisiae, YeastEnrichr library GO Biological Process 2018

Set type: genes annotated to a Gene Ontology biological process

Genes (40):
BRE2, BUD32, CDC13, CGI121, DEF1, DNA2, ELG1, EST1, EXO1, GBP2, GON7, HEK2, HSC82, IES3, KAE1, MEC1, MRC1, MRE11, PBP2, PIF1, RAD50, RAP1, RFA1, RIF1, SAE2,
SET1, SGS1, SLX5, SLX8, STM1, SUA5, SWD1, SWD2, SWD3, TEL1, TEL2, THP2, XRS2, YKU70, YKU80
